# premature sister kinetochore separation during stationary phase

Organism: Schizosaccharomyces pombe
Source: PomBase single-locus phenotype annotations

A physical cellular phenotype observed in the vegetative growth phase of the life cycle in which sister kinetochores of a replicated chromosome separate prematurely when the population in which the cell is found is in stationary phase.

Genes whose perturbation gives this phenotype (1):
- pds5 (sister chromatid cohesion factor Pds5): pds5-1 (disruption, Not assayed or wild type, microscopy) PMID:11598020

Identifier: FYPO:0006525
Parent terms: is a abnormal cellular process
